pneumonia
Saccharomyces cerevisiae S288C, Alliance of Genome Resources disease annotations

A lung disease that involves lung parenchyma or alveolar inflammation and abnormal alveolar filling with fluid (consolidation and exudation). It results from a variety of causes including infection with bacteria, viruses, fungi or parasites, and chemical or physical injury to the lungs. It is accompanied by fever, chills, cough, and difficulty in breathing.

Identifier: DOID:552
Synonyms: acute pneumonia; Experimental Lung Inflammation; experimental lung inflammations; Lobar Pneumonia; Lobar Pneumonias; Lung Inflammation
Parent terms: is a lung disease; is a Inflammation; is a Respiratory Tract Infections
Child terms with annotated genes: pneumocystosis (1); idiopathic interstitial pneumonia (2); bacterial pneumonia (4)
Evidence codes: IEA electronic annotation

Associated genes (4):
- HMX1 (Hmx1p): implicated via orthology, IEA based on HMOX1 (Hsa)
- SMF1 (divalent metal ion transporter SMF1): implicated via orthology, IEA based on Slc11a2 (Rno)
- SMF2 (divalent metal ion transporter SMF2): implicated via orthology, IEA based on Slc11a2 (Rno)
- SMF3 (putative divalent metal ion transporter SMF3): implicated via orthology, IEA based on Slc11a2 (Rno)

Further genes annotated to more specific terms (7):
SPE1, AAH1, TOR2, CTT1, CTS2, CTA1, TOR1
